Organism: Homo sapiens
Source: Human Reference Atlas ASCT+B tables
Organ: peripheral nervous system
References: Sato (2014) http://dx.doi.org/10.1007/s10571-014-0062-9; http://dx.doi.org/10.1007/s10571-014-0062-9

Protein markers (1):
P2RX3

Cell type: nodose ganglion P2X3 neuron, peripheral nervous system
Located in: inferior vagus X ganglion (nodose ganglion)
